Peptide ligand-binding receptors
Homo sapiens, Harmonizome dataset Reactome Pathways 2014

Link: http://www.reactome.org/PathwayBrowser/#/R-HSA-375276
Set type: pathway

Genes (189):
ACKR1, ACKR2, ACKR3, ACKR4, AGT, AGTR1, AGTR2, ANXA1, APLN, APLNR, APP, AVP, AVPR1A, AVPR1B, AVPR2, BDKRB1, BDKRB2, BRS3, C3, C3AR1, C5, C5AR1, C5AR2, CCK, CCKAR,
CCKBR, CCL11, CCL16, CCL17, CCL19, CCL2, CCL20, CCL21, CCL22, CCL23, CCL25, CCL27, CCL28, CCL3, CCL3L1, CCL4, CCL5, CCL7, CCR1, CCR10, CCR2, CCR3, CCR4, CCR5, CCR6,
CCR7, CCR8, CCR9, CCRL2, CX3CL1, CX3CR1, CXCL1, CXCL10, CXCL11, CXCL12, CXCL13, CXCL16, CXCL2, CXCL3, CXCL5, CXCL6, CXCL8, CXCL9, CXCR1, CXCR2, CXCR3, CXCR4, CXCR5, CXCR6, EDN1,
EDN2, EDN3, EDNRA, EDNRB, F2, F2R, F2RL1, F2RL2, F2RL3, FPR1, FPR2, FPR3, GAL, GALR1, GALR2, GALR3, GHRL, GHSR, GPER1, GPR37, GPR37L1, GRP, GRPR, HCRT, HCRTR1,
HCRTR2, HEBP1, INSL3, INSL5, KISS1, KISS1R, KNG1, MC1R, MC2R, MC3R, MC4R, MC5R, MCHR1, MCHR2, MLN, MLNR, NMB, NMBR, NMS, NMU, NMUR1, NMUR2, NPB, NPBWR1, NPBWR2,
NPFF, NPFFR1, NPFFR2, NPS, NPSR1, NPW, NPY, NPY1R, NPY2R, NPY4R, NPY5R, NTS, NTSR1, NTSR2, OPRD1, OPRK1, OPRL1, OPRM1, OXT, OXTR, PDYN, PENK, PF4, PMCH, PNOC,
POMC, PPBP, PPY, PRLH, PRLHR, PROK1, PROK2, PROKR1, PROKR2, PSAP, PYY, QRFP, QRFPR, RLN2, RLN3, RXFP1, RXFP2, RXFP3, RXFP4, SAA1, SST, SSTR1, SSTR2, SSTR3, SSTR4,
SSTR5, TAC1, TAC3, TACR1, TACR2, TACR3, TRH, TRHR, UTS2, UTS2B, UTS2R, XCL1, XCL2, XCR1
